Organism: Mus musculus
Source: Rat Genome Database disease ontology annotations
Evidence codes: IMP mutant phenotype; ISO sequence orthology

Genes annotated directly (8):
- C3 (complement component 3): ISO PMID:3875643
- Cfb (complement factor B): ISO PMID:3875643
- Cx3cr1 (C-X3-C motif chemokine receptor 1): IMP PMID:22692452
- Iqgap1 (IQ motif containing GTPase activating protein 1): ISO from ClinVar PMID:25741868
- Mmp2 (matrix metallopeptidase 2): treatment, ISO PMID:23378729
- Plg (plasminogen): ISO PMID:9242524
- Ptafr (platelet-activating factor receptor): ISO PMID:15735601
- Ugp2 (UDP-glucose pyrophosphorylase 2): ISO from ClinVar PMID:25741868

Further genes annotated to more specific terms (47):
Adss1, Afg3l2, Ccl11, Ccl2, Ccl20, Ccl5, Ccl7, Ccr3, Ccr5, Col1a1, Cxcl15, Cyp2c38, Cyp2c66, Fas, H2-M2, H2-Q4, Icam1, Ifng, Il10, Il13, Il17a, Il1b, Il1rn, Il3, Il4ra,
Il6, Irf1, Itpr1, Lamp2, Lck, Muc1, Muc16, Muc2, Muc4, Muc5ac, Npsr1, Nrtn, Osmr, Pla2g2a, Sack1h, Scn8a, Tgfb1, Tlr2, Tlr4, Tlr9, Tnc, Tnf

Disease: conjunctivitis
A conjunctival disease characterized by an inflammation of the conjunctiva, the outermost layer of the eye and the inner surface of the eyelids.
Identifier: DOID:6195
Synonyms: conjunctivitides
Parent terms: is a conjunctival disease
Child terms with annotated genes: plasminogen deficiency type I (1); chronic conjunctivitis (31); keratoconjunctivitis (14); bacterial conjunctivitis (8)
